protein stabilization
Xenopus tropicalis, Gene Ontology annotations

Any process involved in maintaining the structure and integrity of a protein and preventing it from degradation or aggregation.

Identifier: GO:0050821
Synonyms: positive regulation of protein stability; protein stabilisation
Parent terms: is a regulation of protein stability
Aspect: biological process
Evidence codes: IBA biological aspect of ancestor; IEA electronic annotation; ISS sequence or structural similarity

Genes annotated directly (4):
- cdc37 (cell division cycle 37): acts upstream of or within, IEA | involved in, IBA
- pin1 (peptidylprolyl cis/trans isomerase, NIMA-interacting 1): acts upstream of or within, IEA
- syvn1 (synoviolin 1): acts upstream of or within, IEA
- wfs1 (Wolfram syndrome 1 (wolframin)): acts upstream of or within, IEA

Genes annotated directly: acts upstream of or within, ISS (5):
- tesc (tescalcin)
- cblb (Cbl proto-oncogene B, E3 ubiquitin protein ligase)
- dvl2 (dishevelled segment polarity protein 2)
- pyurf (Pigy upstream reading frame)
- elp3 (elongator acetyltransferase complex subunit 3)

Genes annotated directly: involved in, IBA (10):
bag1, bag2, bag5, dnlz, hsp90aa1, hsp90ab1, hypk, LOC116412398, mul1, otud3
